# muscle tissue disease

Organism: Homo sapiens
Source: Harmonizome dataset DISEASES Curated Gene-Disease Association Evidence Scores
Set type: disease
Association: gene-disease associations by integrating evidence from manual literature curation
Measurement: association by literature curation

Genes (189):
AARS1, AARS2, ABCC9, ACADVL, ACTA1, ACTC1, ACTN2, AGK, AGRN, AIFM1, ANKRD1, ANO5, ATP2A1, B3GALNT2, B3GNT1, BAG3, BIN1, BRAF, BSCL2, CACNA1A, CACNA1S, CACNB4, CALR3, CAPN3, CAV3,
CFL2, CHAT, CHRNA1, CHRNB1, CHRND, CHRNE, CLCN1, CNBP, COL6A1, COL6A2, COL6A3, COLQ, CRPPA, CRYAB, CSRP3, CTNNA3, DAG1, DES, DHTKD1, DMD, DMPK, DNA2, DNAJB6, DNAJC19, DNM2,
DOK7, DPAGT1, DPM1, DPM2, DPM3, DSC2, DSG2, DSP, DYNC1H1, DYSF, EGR2, EMD, EYA4, FGD4, FIG4, FKRP, FKTN, FLNC, GARS1, GATA4, GATAD1, GDAP1, GFPT1, GJA5, GJB1,
GMPPB, GNB4, H2AC11, HK1, HSPB1, HSPB8, INF2, ITGA7, JPH2, JUP, KARS1, KBTBD13, KCNA1, KIF1B, KLHL40, KRAS, LAMA2, LAMA4, LARGE1, LDB3, LITAF, LMNA, LRSAM1, MAP2K1, MAP2K2,
MED25, MFN2, MGME1, MPZ, MTMR2, MTO1, MUSK, MYBPC3, MYH6, MYH7, MYL2, MYL3, MYLK2, MYOT, MYOZ2, MYPN, NDRG1, NEB, NEFL, NEXN, NPPA, PABPN1, PDK3, PKP2, PLEC,
PLEKHG5, PLN, PMP22, POLG, POLG2, POMGNT1, POMGNT2, POMK, POMT1, POMT2, PRDM16, PRKAG2, PRPS1, PRX, PSEN1, PSEN2, RAB7A, RAPSN, RBM20, RRM2B, RXYLT1, RYR1, RYR2, SBF1, SBF2,
SCN4A, SCN5A, SCO2, SDHA, SELENON, SGCA, SGCB, SGCD, SGCG, SH3TC2, SLC1A3, SLC25A4, SYNE1, SYNE2, TAFAZZIN, TBX20, TCAP, TGFB3, TMEM43, TMPO, TNNC1, TNNI3, TNNT1, TNNT2, TPM1,
TPM2, TPM3, TRAPPC11, TRIM2, TRIM32, TRPV4, TSFM, TTN, TWNK, TXNDC12, TYMP, VCL, YARS1, ZFPM2
